Ccar1
Mus musculus, miEAA, miRTarBase mature

microRNAs (2):
mmu-miR-136-5p, mmu-miR-362-5p
